Organism: Homo sapiens
Source: DSigDB
Evidence: text mining of abstracts

Genes named with it (186):
- IRS4: PMID 24186867, 20824664, 20038265, 23316967, 21731668, 20846698
- NRG1 (neuregulin 1): PMID 23403279, 24270841, 21680784, 21183047, 21764840, 23408804
- SCD: PMID 23881676, 22923631, 22323296, 22369625, 23520490, 20450529
- TAS2R62P: PMID 20410050, 19703528, 22312320, 21762166, 21142303, 24468708
- CYTL1: PMID 20172237, 22843723, 22148888, 24744020, 21996335, 23743634
- FADS1: PMID 22492525, 23031569, 22369625, 22959933, 23015656, 23015656
- LCN1: PMID 19937399, 20547357, 21046737, 22724122, 22640901, 23204620
- ALB: PMID 20207817, 23117461, 21676260, 22239162, 22215085, 20599375
- IL6: PMID 22374977, 20683753, 21570522, 23534555, 22299617, 22508517
- TNF: PMID 22705178, 20683753, 22065747, 23998234, 21672517, 21570522
- BBS9: PMID 24658808, 21794014, 20382877, 22525878, 20059931, 24476603
- CDCA7L: PMID 23122843, 24312613, 21838029, 24372802, 20920830, 20185414
- ACOT8: PMID 22465940, 21196229, 21212523, 21212523, 21212523, 20856251
- NDUFA5: PMID 22908243, 23475631, 20226757, 20131019, 19830796, 20853105
- HSD11B1: PMID 21525253, 24594086, 21039931, 20517828, 21421296, 21621386
- GCK: PMID 22122470, 23408548, 20822895, 24922590, 22824219, 20482743
- DGAT1: PMID 20484097, 22107928, 23337871, 24934589, 21173026, 22312320
- REG3A: PMID 23398498, 20883086, 21435393, 23759732, 22157014, 22157014
- ACKR5: PMID 21698299, 23328126, 22254083, 20437476, 20437476, 23039070
- RETN: PMID 22261091, 20332276, 23430573, 20371699, 20353437, 21208487
- LDHA: PMID 23473237, 22038603, 21281735, 19930769, 20487096, 24127066
- LBR: PMID 22873826, 24189432, 24162086, 21076215, 21035502, 20728590
- DDR2: PMID 23063128, 23063128, 21856416, 20332018, 20066008, 22014518
- SLC25A20: PMID 22792086, 24349917, 23590444, 22235656, 24704513, 22098234
- CBX8: PMID 21877948, 22160494, 21041072, 22314415, 20855010, 20855010
- IL10 (interleukin 10): PMID 23471207, 24107503, 22299617, 21626296, 20945364, 23528972
- PLXNA3: PMID 20801022, 21473801, 22130084, 19748264, 20457532, 21915618
- PYY: PMID 22757966, 22445513, 24933293, 22926626, 20134410, 21596051
- NFKB2: PMID 20566969, 21520702, 24293398, 23555655, 21838782, 19666678
- GP6: PMID 21172358, 25035987, 22549337, 25036676, 22904345, 22787133
- GJA1 (gap junction protein alpha 1): PMID 20486247, 22611933, 24440097, 20187034, 24359823, 21805631
- ALOX5: PMID 20173212, 20173212, 21167700, 24315851, 24315851, 21472229
- CYLD: PMID 22103208, 24245177, 20235758, 20133870, 22082800, 23347995
- INS: PMID 22456503, 23408810, 21091545, 21143717, 21116017, 21494141
- FGF21: PMID 23825924, 24362249, 22474187, 22474187, 21712364, 20682689
- CSF2: PMID 22014002, 23628703, 20626743, 20643588, 23833249, 22926075
- AKR1B1P2 (aldo-keto reductase family 1 member B1 pseudogene 2): PMID 21145416, 24363066, 20179078, 19556607, 20173212, 23318275
- SERPINF2 (serpin family F member 2): PMID 22549824, 24693657, 22366283, 23500355, 22431465, 23474814
- FADS2: PMID 22997227, 21917436, 21762166, 22900039, 23957397, 24322369
- PNPLA3: PMID 20605947, 20642580, 20065965, 21792171, 22986217, 21316342
- FABP1 (fatty acid binding protein 1): PMID 23302080, 20537520, 22859366, 21573793, 21573793, 22958585
- PLIN2: PMID 24368806, 23896150, 22127648, 24927580, 23825924, 22117101
- GPX1: PMID 22134066, 21995671, 23013510, 24064909, 20561945, 22269903
- PTK2B: PMID 20056820, 22177958, 24781151, 24924805, 23300710, 20067991
- ROS1: PMID 23604518, 21160278, 22952445, 21565164, 23098316, 23374228
- LINC01194: PMID 23411224, 21521544, 23948268, 23161887, 24375875, 22312320
- POMC: PMID 23012892, 23994134, 24631300, 19844694, 20714328, 22753300
- PEX13: PMID 20192831, 21487094, 23327810, 20959636, 20959636, 23671347
- FFAR2: PMID 23054706, 20005104, 24840136, 24388214, 23146568, 24315753
- ACACA: PMID 21111594, 23767408, 20024786, 23777347, 22457791, 23169538
- LPL: PMID 20854988, 23480383, 23542081, 21059267, 19685183, 21862952
- CFB: PMID 24999607, 23600701, 23576093, 23885444, 23423429, 24366430
- LEP: PMID 22122897, 20057374, 22341044, 21831213, 24078221, 20597887
- TLR2 (toll like receptor 2): PMID 23545566, 21562237, 22059850, 21205202, 21051124, 22330023
- GGH: PMID 23433709, 22558964, 24844127, 21729205, 23179244, 22440027
- SLC2A4: PMID 25075856, 21876873, 21596547, 22285839, 22002007, 21518696
- GYPE: PMID 24214063, 21445244, 23398351, 21319366, 24525562, 22331994
- POLD4: PMID 20730527, 23912720, 21854054, 23665276, 23486980, 20974148
- MCCC2: PMID 19667385, 23315406, 21075907, 22962335, 24682704, 23710054
- CYCS: PMID 21672517, 21791201, 20561910, 21246724, 23166848, 23957459
- CXCR1 (C-X-C motif chemokine receptor 1): PMID 23316939, 24328524, 20949582, 20651725, 24204402, 24915102
- APOB: PMID 22232878, 24987699, 25002136, 21916208, 25069231, 20631254
- INSR: PMID 21979150, 21658134, 24058820, 23945333, 22570091, 21236337
- CD2: PMID 22459498, 24971809, 23414721, 19663972, 22405353, 21816049
- CYP2B6: PMID 23586989, 20460707, 21154610, 21920024, 21156025, 23261061
- FABP7 (fatty acid binding protein 7): PMID 24779773, 24497726, 22988444, 24140720, 23836863, 21184180
- PC: PMID 22748507, 21297057, 20026062, 21853273, 23876411, 21700028
- DHFR: PMID 21160278, 20930850, 21570480, 23454373, 21945600, 23298225
- PLA2G4A: PMID 22426718, 24479330, 21189121, 21274867, 22911431, 20145439
- GCG (glucagon): PMID 24237703, 22904345, 22904345, 23325922, 21113792, 21113792
- PNPLA2: PMID 24332944, 24332944, 20197047, 20071561, 20967758, 22944699
- ALOX15: PMID 22983484, 21807091, 23844124, 19890019, 20970452, 22665166
- PDC: PMID 20008067, 21401120, 21251176, 21810205, 21509566, 22458729
- PTGS1: PMID 24169378, 20179228, 20688263, 23713661, 21126585, 20463020
- F3: PMID 23300112, 23442687, 24128518, 22847684, 20196031, 21049945
- CYGB: PMID 20086189, 22639633, 21404247, 21156025, 22718912, 22938723
- PGAP1: PMID 21561723, 22459498, 24240600, 22440183, 21178166, 23414721
- PITX1: PMID 20683753, 23234408, 25020415, 23146370, 21907687, 22453793
- KRT6B: PMID 24725758, 19507060, 21126752, 24077568, 22406104, 22772978
- HLA-DMA: PMID 19734283, 22639414, 24068497, 24628681, 24948086, 23556477
- PLA2G1B (phospholipase A2 group IB): PMID 23300842, 23681524, 23915010, 19855947, 19855947, 19855947
- DAND5 (DAN domain BMP antagonist family member 5): PMID 22930748, 23384041, 20102333, 21236337, 21063737, 22207896
- DGAT2: PMID 23825924, 23489367, 21321129, 20078841, 20101470, 24797806
- FABP4: PMID 21044951, 23767408, 20728564, 24121341, 24024500, 22037646
- PCK1: PMID 22988513, 23825924, 23232717, 21853273, 22723485, 23602251
- HSD17B4: PMID 20848092, 23415455, 23777740, 22528806, 22528806, 24966412
- SNRPB (small nuclear ribonucleoprotein polypeptides B and B1): PMID 22921584, 22629614, 24457300, 24620609, 22946176, 23955350
- PRSS3: PMID 23798545, 22324875, 21115839, 21636698, 21722647, 19929637
- CX3CR1 (C-X3-C motif chemokine receptor 1): PMID 24005625, 24312525, 21587066, 24075718, 21778222, 21778222
- SERPINB2: PMID 22015554, 22015554, 21846428, 21846428, 24561973, 22100606
- TP53: PMID 22460322, 23912709, 21217086, 19780758, 20638810, 23919926
- PR@: PMID 21605776, 22268071, 20190020, 23223114, 22345140, 22228655
- DECR1: PMID 20121093, 24548400, 24709783, 19854152, 23180547, 22134066
- SAMD12: PMID 22644810, 22406512, 20499325, 22569641, 22021637, 20806250
- PRDX2 (peroxiredoxin 2): PMID 23269834, 22235344, 21223384, 21628525, 24068941, 20166112
- SOD1: PMID 21861337, 22897285, 21453670, 21521523, 22676960, 21209459
- ELOVL6 (ELOVL fatty acid elongase 6): PMID 25003994, 23341976, 23341976, 24454793, 24113622, 24938128
- SREBF2 (sterol regulatory element binding transcription factor 2): PMID 21356514, 22748507, 23165534, 21106933, 22790840, 18936756
- SLC7A1: PMID 22326823, 20138775, 22115847, 22863987, 22228140, 23155039
- ISYNA1: PMID 22028411, 21558208, 20111596, 20111596, 21979150, 24120574
- CSN2: PMID 20380775, 19717581, 21939575, 20199055, 22916879, 23401180
- PMP2: PMID 22095771, 21141902, 22066498, 24973670, 24588177, 22897285
- ELOVL4: PMID 21139992, 21139992, 20601113, 21377536, 22427551, 22100072
- GLI2: PMID 22466881, 23442379, 24857876, 20136442, 21925348, 21731490
- GINS1: PMID 22009142, 22338595, 23225020, 20231485, 20231485, 21204864
- SREBF1: PMID 22988513, 23065270, 22516720, 20854999, 23767408, 24222088
- FFAR4: PMID 21868624, 22904345, 22178946, 24817122, 24591077, 23774298
- HADHA: PMID 24548400, 24492520, 20664630, 23011062, 23860786, 20700461
- WDTC1: PMID 20399795, 23609063, 19965780, 20443048, 24065099, 20680408
- HPD: PMID 23867359, 24617894, 19654342, 23378112, 22959861, 24144791
- KSR1: PMID 23482309, 21398503, 21800628, 20839641, 22471973, 22798649
- IGLL1: PMID 20734946, 20228215, 20228211, 23871905, 24720188, 20050955
- NUCB2: PMID 21521544, 24498875, 21526230, 24326790, 22313587, 20061355
- TLR4: PMID 24312613, 20434953, 22516720, 21562237, 21698299, 23583568
- PGD: PMID 20854999, 20665286, 20665286, 19923369, 21188075, 21188075
- HSPD1: PMID 22872431, 22307508, 22199216, 19648330, 21908681, 23020031
- GLA: PMID 20707192, 24308551, 22815572, 20397628, 20064626, 21369993
- PALS2: PMID 22978396, 23913958, 22131314, 24849898, 25031892, 23142675
- COX8C (cytochrome c oxidase subunit 8C): PMID 23251954, 22440184, 20179228, 23159103, 21829381, 23915010
- IGFBP1: PMID 22153270, 24674237, 22558964, 24326790, 24844127, 22440288
- MPO: PMID 22739503, 22268629, 22796425, 21673922, 20801654, 23365646
- PI3: PMID 21848273, 23199998, 23866102, 24010292, 23189739, 21710732
- DSC2: PMID 22115831, 20334439, 21035502, 19846108, 24299856, 24582221
- ATP8A2: PMID 23063128, 22017880, 24183795, 21628525, 24212064, 22683191
- ALDH1L1: PMID 20182695, 23180547, 23166353, 23989142, 22411255, 21695018
- HSD17B6: PMID 20121093, 22763649, 20056577, 20823527, 20405162, 23827816
- FOXC1: PMID 21820297, 22953914, 24433303, 24618987, 22279667, 24769147
- FFAR3: PMID 24840136, 24388214, 23146568, 24412651, 24904531, 24904531
- TRAPPC9: PMID 22279138, 24432548, 22472486, 24830474, 22279144, 22323767
- AKR1B1: PMID 24722136, 24722136, 21832992, 23989142, 21761351, 20510256
- CYREN: PMID 22205763, 24719134, 24501348, 22316597, 22855869, 24453077
- LGALS13: PMID 21996335, 23743634, 24436065, 24055971, 20886895, 23291890
- DLD: PMID 22240381, 24548400, 24863138, 20060713, 23395759, 19481380
- AK5: PMID 20348326, 22328607, 22092683, 20173010, 20435748, 21551324
- PHETA1: PMID 23545637, 21295455, 20443585, 20420851, 20060045, 20060045
- CDT1: PMID 22967796, 21641880, 23800365, 21238737, 21238737, 24747985
- MTOR (mechanistic target of rapamycin kinase): PMID 22877732, 22125069, 23705068, 21909137, 22932212, 24629936
- PPARG: PMID 24167657, 20198297, 20359292, 24906926, 19913508, 20102333
- HERC2: PMID 23821945, 21596547, 23404766, 21858021, 22683290, 24403548
- CASP3 (caspase 3): PMID 23473744, 20470896, 21916706, 20930850, 23486980, 23097025
- HBB: PMID 23981473, 22718912, 20299680, 21877927, 23434165, 24506399
- SLC52A2: PMID 20626092, 22790967, 22417882, 20851613, 24412070, 20297677
- PPARA: PMID 20190391, 23892932, 23910553, 24439163, 23534555, 23825924
- UCP2: PMID 20332018, 22094601, 20493945, 21034559, 24243000, 20533900
- C12orf57: PMID 23230111, 24732103, 23786261, 24024882, 24297330, 21426953
- TNFAIP1: PMID 23178069, 23596168, 20298171, 23146765, 22705429, 24881142
- HEBP1: PMID 23201699, 20399915, 24786451, 23527105, 24647116, 23103053
- TPM3 (tropomyosin 3): PMID 22701043, 22844248, 22192212, 21556692, 21556692, 21489765
- CSH1: PMID 20536416, 23064096, 23357842, 23618920, 25036496, 23724235
- ACSM3: PMID 23357958, 20463021, 23752568, 20538623, 23201699, 24769236
- FEZF1: PMID 21770241, 23875040, 20162633, 24131038, 21596511, 20306514
- ACIN1: PMID 20229572, 24174266, 21450300, 23225735, 20432477, 20196031
- CPT1A: PMID 23850792, 23143007, 21622568, 21592121, 21486445, 23485643
- SELPLG: PMID 20570623, 22127148, 20615281, 21091545, 21739241, 21561723
- APP: PMID 24613671, 20674522, 21748777, 22197375, 21872257, 22429318
- ACSL1: PMID 22357706, 20470896, 20429931, 22308341, 22308341, 23825924
- LNPEP (leucyl and cystinyl aminopeptidase): PMID 21172358, 23933735, 23933735, 24095996, 21524537, 24432634
- IRF6: PMID 21454518, 21041552, 20348314, 23935191, 23911447, 21562237
- CYP2C8: PMID 22442693, 23530437, 24795797, 20538623, 20463018, 25020466
- FFAR1: PMID 21868624, 22859723, 23335512, 24005625, 24584021, 23012892
- AURKB: PMID 23182275, 22312740, 21627968, 21314610, 21111594, 20463021
- RNASEH2A: PMID 24917367, 22287677, 21520702, 20842028, 23486980, 22330023
- CAV3 (caveolin 3): PMID 21652731, 20417878, 24498385, 23665238, 21679392, 23593340
- PLIN1: PMID 21632259, 21944269, 23896150, 24927580, 22117101, 22117101
- ABCA1: PMID 20176053, 22065747, 22014518, 21629127, 23349837, 23142539
- ACLY: PMID 22575446, 21632846, 22787121, 20189949, 20399915, 19809811
- IGLL3P: PMID 22021810, 20855013, 22224699, 23637098, 21720126, 22880091
- APOBEC3B (apolipoprotein B mRNA editing enzyme catalytic subunit 3B): PMID 23518684, 23518684, 19783696, 19783696, 20378851, 21709421
- LIPE: PMID 20567594, 22683097, 19940111, 23999296, 24254250, 21820160
- ACOX1: PMID 20655443, 23892932, 23825924, 23466978, 24342691, 23777347
- RHO: PMID 22984005, 23938082, 21046137, 22100072, 21521543, 24501348
- CCK: PMID 22445513, 21178181, 23684041, 22313587, 23897234, 21070823
- MAPK3 (mitogen-activated protein kinase 3): PMID 23786261, 20876113, 21854054, 24083967, 23665276, 21518696
- MTR: PMID 24311880, 24765366, 24068577, 23816275, 23864971, 20512566
- DHDDS: PMID 24069361, 20116349, 22938691, 20962926, 24408585, 24441864
- APRT: PMID 21625874, 23046364, 20480548, 20930850, 23556477, 21252653
- REXO1L1P: PMID 23530437, 23007169, 22955962, 23956670, 24667798, 22960313
- ACE: PMID 22181681, 23861486, 20707960, 22031460, 21915959, 22673938
- SLC25A21: PMID 20305064, 22199208, 20729309, 22427443, 20817838, 23656796
- ABCD1: PMID 22493507, 20626744, 20626744, 23604518, 22889154, 22889154
- PRRT2: PMID 24282236, 21236337, 21984583, 20971848, 21325047, 21827153
- OPTN: PMID 24475735, 22802156, 21300802, 24318960, 21683155, 24859001
- SLC22A5: PMID 22014179, 23379544, 23379544, 20143157, 21820160, 23112839
- FABP2: PMID 23302080, 24690233, 24690233, 20229815, 23466978, 20202768
- BCL2: PMID 21460627, 21763834, 20852178, 22366674, 21617951, 21991326
- CBL: PMID 20847941, 21729373, 24332944, 20480546, 20509837, 22583896

Compound: formic acid
